Transcription factor: ZNF445 (zinc finger protein 445)
Species: Homo sapiens
Database: ChEA3 tissue library, hematopoietic
Content: genes co-expressed with the factor in samples of this tissue

Co-expressed genes (300):
ADAMTSL3, MIPOL1, WDPCP, KIAA1328, ADAMTS4, SCD5, KCNB1, TOGARAM2, MYO15A, SLC35E3, CHST12, SHISA9, MGAT4C, EFCAB12, MORC4, TRIM73, FRK, INTU, RPAP2, C4orf36, CLN5, TSPAN10, SSTR2, IGHVII-30-43, CCDC122,
CDKL5, CFAP54, RP11-111M22.2, SVOP, WTIP, TMEM45A, ZC3H11D, ZNF554, FGF13, TYRO3, PLPP2, ABCC9, NME7, CA5A, NEDD4, C15orf40, KCNA7, CCDC30, RIMS2, SYTL2, FAM228B, ZNF382, PKD1L2, TRIM72, EMP2,
PEX26, AP4S1, CACNA1A, ADGRF1, CCDC90B, XRCC2, SULT1B1, KCNJ6, CYP3A5, PCDHA4, AMN1, ABCA9, GHR, KPNA5, TMEM212, MYLK3, PTGR2, L2HGDH, ZNF793, ZNF471, RP11-286N22.8, ZNF383, TLCD2, SHC4, RHBG,
ASTN2, GSDMA, ACOT11, REXO1L1P, POTEC, FSIP2, SCRG1, HINFP, ODF2L, SYNPO2L, HSD17B2, IFT22, ZNF556, FBXO48, AC104389.32, CYSLTR1, PLA2G2C, C5AR2, ZNF37BP, TRAPPC12, FBXO15, C4BPB, ZNF70, KIF6, CNTNAP3B,
ARPIN, DAPK2, GALR1, AP002962.1, OPHN1, KNG1, NOPCHAP1, FBXO27, TMEM106B, ZBTB8B, RGMA, RP11-536C10.3, GPR157, ZNF670-ZNF695, ARHGAP28, C2orf81, TACC2, PCDHA10, WFDC1, TTC7B, LDB3, HCAR1, DUOX2, ZSCAN30, MAST1,
CNKSR3, TIGD1, ZNF429, TFAP4, TBXA2R, PUS7L, PLA2G4C, CNDP1, SPATA6L, TBC1D8B, CCDC125, AAK1, MYORG, APOF, PDE4C, ERBB2, FAM221A, LRRC57, MPLKIP, MRPS17P1, GFOD2, HELB, GEMIN6, ITIH5, CSPG4P12,
TMEM266, HYAL4, AC008072.1, TFPI, SH2D3A, SLC60A2, NR1I3, GLB1L3, DACT3, RP11-307A17.2, RILPL1, ITGA1, CAPS, RASEF, ATXN3, NECTIN4-AS1, DSG3, THADA, RFX4, GNRHR2, CCDC169, TNFRSF9, CYP2B7P, KCNE4, KLRD1,
GADL1, AP005901.1, TRMT9B, SAG, NUBPL, SRGAP1, MYOM3, EFCAB3, ADAM32, STAP2, PCDHB1, ATP6V0D2, SCN3B, ZNF483, ZNF519, NEGR1, AC006509.7, NR1H5P, SPIRE2, SLC1A6, CYB5R4, USHBP1, TEX9, PGBD5, GTF2IRD1,
CFAP69, KSR2, TSLIG3C, DRC8, DENND2C, ECHDC2, CTD-2619J13.1, RP11-217O12.1, PAAF1, GPR85, NWD1, NUGGC, SLC30A4, GJC1, COLEC12, SRD5A1, FBLIM1, DNAL1, BAGE2, GTF2IP7, IYD, PDP2, HAP1, NPFFR1, CYP4F11,
KCNJ5, SLC28A2, TNFRSF19, FARP1, RD3, RP11-113I24.1, FBXL18, CACNB4, GNAL, RP11-570L14.1, NRDE2, DEPDC4, EYS, PDCD6IPP2, SLC14A2, HNRNPA1P54, TMEM182, C8orf34, NKAP, AOPEP, EFHC1, RP3-449O17.1, IZUMO2, BLOC1S6, HTN1,
GP2, CFAP97D1, GK5, KB-1980E6.2, CYP4F8, ZNF37A, RPS6KA5, NXNL2, HNF1B, CHST6, SLC4A5, SCIN, RP11-606M12.1, KIAA2012, UGGT2, SLC4A8, CDC20B, GPR83, CAMK2B, PRND, ATP10B, LRTOMT, CHST5, DRAXIN, PTPN14,
ZNF843, PCDHA9, CPT1C, BMPR1A, SOX13, CCR4, HYKK, HAMP, UNC80, HES2, OPRD1, CHGB, KLHL33, ZNF713, PTPN3, OR52J1P, CFLAR, MOBP, TCF23, SLC29A4, ZDHHC24, RBM22P2, CSTPP1, AC156455.2, LTO1
